Organism: Drosophila melanogaster
Source: FlyEnrichr library KEGG 2019
Set type: genes taking part in a curated pathway

Genes (65):
- Ac3 (Adenylate cyclase 3)
- Ac76E (Adenylyl cyclase 76E)
- ACXA (Adenylyl cyclase X A)
- ACXC (Adenylyl cyclase X C)
- ACXD (Adenylyl cyclase X D)
- Ada (Adenosine deaminase)
- Adgf-A (Adenosine deaminase-related growth factor A)
- Adgf-A2 (Adenosine deaminase-related growth factor A2)
- Adgf-B (Adenosine deaminase-related growth factor B)
- Adgf-C (Adenosine deaminase-related growth factor C)
- Adgf-D (Adenosine deaminase-related growth factor D)
- Adgf-E (Adenosine deaminase-related growth factor E)
- Adk2 (Adenosine kinase 2)
- Adss (Adenylosuccinate synthetase)
- Ak6 (Adenylate kinase 6)
- AMPdeam (AMP deaminase)
- awd (abnormal wing discs)
- bur (burgundy)
- CG10581 (uncharacterized protein)
- CG11089 (uncharacterized protein)
- CG11249 (uncharacterized protein)
- CG11811 (uncharacterized protein)
- CG11883 (uncharacterized protein)
- CG12229 (uncharacterized protein)
- CG15547 (uncharacterized protein)
- CG16758 (uncharacterized protein)
- CG2964 (uncharacterized protein)
- CG30016 (uncharacterized protein)
- CG31183 (uncharacterized protein)
- CG3216 (uncharacterized protein)
- CG34357 (uncharacterized protein)
- CG4098 (uncharacterized protein)
- CG42249 (uncharacterized protein)
- CG42637 (uncharacterized protein)
- CG7069 (uncharacterized protein)
- CG7362 (uncharacterized protein)
- cN-IIIB (cytosolic 5'-nucleotidase IIIB)
- Datp (Diadenosine tetraphosphatase)
- dnc (dunce)
- Gyc32E (Guanylyl cyclase at 32E)
- Gyc89Da (Guanylyl cyclase at 89Da)
- Gyc89Db (Guanylyl cyclase at 89Db)
- Gycalpha99B (Guanylyl cyclase alpha-subunit at 99B)
- Gycbeta100B (Guanylyl cyclase beta-subunit at 100B)
- Lap1 (Lap1)
- Mesh1 (Metazoan SpoT homolog-1)
- Papss (PAPS synthetase)
- Pde11 (Phosphodiesterase 11)
- Pde1c (Phosphodiesterase 1c)
- Pde6 (Phosphodiesterase 6)
- Pde8 (Phosphodiesterase 8)
- Pde9 (Phosphodiesterase 9)
- Pgm1 (Phosphoglucose mutase 1)
- Pgm2b (Phosphoglucomutase 2b)
- pn (prune)
- Prat2 (Phosphoribosylamidotransferase 2)
- PrBP (Prenyl-binding protein)
- Prps (Phosphoribosyl pyrophosphate synthetase)
- PyK (Pyruvate kinase)
- ras (raspberry)
- RnrL (Ribonucleoside diphosphate reductase large subunit)
- rut (rutabaga)
- ry (rosy)
- Uro (Urate oxidase)
- veil (veil)

Gene set: Purine metabolism
